NONMMUG036575
Mus musculus, miEAA, NPInter mature

microRNAs (4):
mmu-miR-1197-3p mmu-miR-128-3p mmu-miR-6539 mmu-miR-665-3p
